TL.pa
Caenorhabditis elegans, WormBase anatomy annotations

cell, which is the anterior descendent of TL.p.

Identifier: WBbt:0007000
Parent terms: is a post-embryonic cell

Genes expressed here (3):
- ahr-1 (Aryl hydrocarbon receptor protein 1): WBPaper00013450
- lin-17 (Frizzled-4): WBPaper00027345
- psa-3 (Transcriptional coregulator psa-3): WBPaper00027741
